# Mouse Motor Cortex-cluster-Vip+ Serpinf1+ GABAergic Neuron 1

Organism: Mus musculus
Source: Enrichr library Azimuth 2023
Set type: marker genes of a cell type
Resource: https://azimuth.hubmapconsortium.org/

Genes (9):
Serpinf1, Sfrp2, Cacna1a, Lmo1, Dock2, Limch1, Calcrl, Adarb2, Insyn2b
